Signature: obesity hyperphagic
Species: Mus musculus
Database: PTMsigDB
Category: disease-associated sites curated by PhosphoSitePlus

Proteins with sites that go up (7):
- Irs1 (insulin receptor substrate 1): S632 up; S265 up; S302 up; S1097 up; PMID 18952604
- Sort1 (sortilin 1): S791 up; PMID 24986865
- Sirt1 (sirtuin 1): S46 up; PMID 21540183
- Slc12a1 (solute carrier family 12, member 1): S126 up; PMID 24808538
- Th (tyrosine hydroxylase): S40 up; PMID 16982425
- Rps6kb1 (ribosomal protein S6 kinase B1): T412 up; PMID 18952604
- Sirt3 (sirtuin 3): K57-ac up

Proteins with sites that go down (5):
- Smad2 (SMAD family member 2): S245 down; PMID 29700281
- Nos3 (nitric oxide synthase 3, endothelial cell): S1176 down; PMID 35017029
- Pparg (peroxisome proliferator activated receptor gamma): S112 down; PMID 18204460
- Smad3 (SMAD family member 3): S204 down; PMID 29700281
- Smad4 (SMAD family member 4): S342 down; PMID 29700281
